Piroxicam Action Pathway
Mus musculus, SMPDB, Enrichment Map gene sets

Identifier: SMP0000077
Note: members projected from human orthologs

Genes (28):
Akr1c18 Alox12 Alox12b Alox15 Alox5 Alox8 Cbr1 Cyp2b10 Cyp2c65 Cyp2e1 Cyp2j6 Cyp2u1 Cyp4a32 Cyp4f15 Cyp4f17 Cyp4f18 Ephx2 Ggt1 Gpx1 Lta4h Ltc4s Prxl2b Ptgds Ptges Ptgis
Ptgs1 Ptgs2 Tbxas1
